Transcription factor: ZNF235 (zinc finger protein 235)
Species: Homo sapiens
Database: ChEA3 tissue library, liver
Content: genes co-expressed with the factor in samples of this tissue

Co-expressed genes (300):
ZNF484, ZNF227, ZNF225, BRWD1, ZNF234, ATAD2B, SLC2A3P4, ZNF708, KLHL28, GDAP2, ZNF233, RP11-526D8.11, VPS13B, RFX3, SMU1, MTF2, TRAF6, ACVR2B, ZNF644, KRABD5, STRN, CHD9, NAA16, LNPEP, TSGA10,
ERCC6L2, GIGYF2, KB-1396H2.2, ZNF12, ZNF441, SNX13, KLHL11, ZNF625, BDP1, RBM12B, PNPT1P1, RALGAPA1, ZSCAN12, USP33, KIDINS220, SMC5, AC007899.3, ZNF230, ZNF699, RC3H1, SENP6, ZNF678, ZNF573, NCOA1, ZNF548,
ZNF551, ANKRD36, MLANA, TOGARAM1, NEK1, TMPPE, ASXL2, ZNF586, RAPGEF6, USP34, MED13, ZNF594, KDM5A, RP11-277I20.2, OR5B21, CRPPA, RAD51B, RBAK, TRAPPC6B, ZNF800, SENP7, SHPRH, ZNF559, RICTOR, HMGB3P9,
ZNF507, ZNF253, RBM15, SP3, SENP5, INO80D, BRWD3, TOPORS, NPAT, UBN2, MTCO3P29, ZNF317, MED28, CCDC66, RP11-767L7.1, DNM1P47, RP11-337A23.5, ZNF254, MAK, VCPIP1, INTS2, RAB39B, ZNF85, SP4, ZNF420,
LCOR, G2E3, RP11-330C7.3, CLASP2, RPL9P32, ZNF141, CCDC15, TCEA1P4, DNAH14, RPS16P5, ZNF45, ZNF721, PP2D1, TBC1D23, ZNF91, RIF1, ATM, NSUN3, ASB14, IRAK1BP1, AC127070.1, ZNF180, MORC3, RPL31P58, TTC21B,
ZFP30, ZNF510, RP11-613C6.4, ZNF555, MTMR8, R3HCC1L, ZBTB34, ZNF772, ZNF260, CDC14A, TYW5, CBX5P1, PHC3, DNTTIP2, RP11-47I22.4, DCAF16, ZNF79, NFAT5, NIPBL, SMG1P5, HMGB1P14, ZNF782, USP37, ZNF844, THUMPD1,
SREK1, KDM4C, TNKS2, RP11-479F13.1, POLHP1, RP11-576C12.1, ARMC2, RPS6KB1, ZNF852, TRIM39-RPP21, ZNF850, VPS13A, STK3, AGO2, DNAJB14, BIRC6, RP11-329J18.4, ZNF100, RP11-195B21.3, ZNF660, PIKFYVE, PPIP5K2, GLMN, SF3B1, BAZ2B,
PKN2, RGPD8, P2RY14, PMS1, RP11-437B10.1, POFUT3, DDX6, RP11-536C10.3, AL513412.1, SYTL2, ZNF571, PAPOLG, ZNF776, EEF1A1P5, MBD5, DOCK8, ZNF675, ZNF222, ERBIN, MKRN5P, ZNF736, RPL23AP23, ZNF418, PBRM1, RP11-263C24.3,
DDX20, ZNF440, APLF, GS1-124K5.2, ZNF658, EFL1P1, CH17-219N22.1, RPL7AP2, HAUS6, ZNF451, RP5-1147A1.2, ZNF791, ZZZ3, CNN2P6, TIGD7, TRIM33, GJA1P1, SRBD1, PRR14L, UTRN, ZNF704, CCP110, KIAA0586, AC073109.2, LIN54,
PPM1D, CEBPZ, TBCK, TUBB4BP2, AC007256.5, ARID2, RP1-261D10.1, PTPN4, THAP6, PCM1, CDK13, RP11-455G16.1, ZNF84, RP11-6J24.3, RSBN1, PCF11, FBXO33, DCAF17, ACTR8, NAA25, ANKRD13C, MED13L, PHKA1P1, KMT2C, CENPC,
ZBTB11, HSPD1P11, COA1, CDKAL1, FERRY3, RP11-676M6.1, ZNF737, SCAF8, SLC30A6, ZNF829, TRMT13, TRNT1, MRPL57P8, MIS18BP1, MYNN, CCDC144A, ZDHHC21, NSFP1, HIPK1, AFG2A, HIVEP1, ZNF226, RP11-52I18.1, LRBA, ZNF283,
RP11-767L7.2, MARCHF7, ZNF799, CYSLTR2, SMARCAD1, ROCK2, FER, FBXW7, SMAD2, ACAP2, ZNF443, AL023806.1, KCNIP4, CEP350, PWWP2A, TOP2B, SLC25A40, MYL6BP1, MTND5P28, AC011530.4, SLF2, CCDC144BP, BTBD18, MKLN1, ZNF549
